# Ikzf2

Organism: Mus musculus
Source: miEAA, miRTarBase mature

microRNAs (14):
- mmu-miR-329-3p
- mmu-miR-181a-5p
- mmu-miR-466i-3p
- mmu-miR-181c-5p
- mmu-miR-448-3p
- mmu-miR-377-3p
- mmu-miR-362-3p
- mmu-miR-669h-3p
- mmu-miR-669k-3p
- mmu-miR-181b-5p
- mmu-miR-669j
- mmu-miR-466f-3p
- mmu-miR-181d-5p
- mmu-miR-669i
